Organism: Danio rerio
Source: Gene Ontology annotations
Aspect: molecular function
Evidence codes: IDA direct assay

Genes annotated directly (1):
- hsd3b1: enables, IDA PMID:25974401

GO term: 3-beta-hydroxy-Delta5-steroid dehydrogenase (NAD+) activity
Catalysis of the reaction: a 3-beta-hydroxy-Delta(5)-steroid + NAD+ = a 3-oxo-Delta(5)-steroid + NADH + H+. Also acts on on 3-beta-hydroxypregn-5-en-20-one to form progesterone.
Identifier: GO:0003854
Synonyms: 3-beta-hydroxy-D5-steroid dehydrogenase activity
Parent terms: is a steroid dehydrogenase activity, acting on the CH-OH group of donors, NAD or NADP as acceptor
